Phenotype: auxotrophy (inositol)
Species: Candida albicans SC5314
Database: Candida Genome Database phenotype annotations
Parent terms: is a auxotrophy

Genes whose perturbation gives this phenotype (1):
- INO1 (inositol-3-phosphate synthase): null, homozygous diploid, classical genetics PMID:18268031
